Organism: Homo sapiens
Source: miEAA, miRTarBase mature

microRNAs (25):
hsa-miR-106a-3p hsa-miR-122-5p hsa-miR-1307-3p hsa-miR-130a-3p hsa-miR-130b-3p hsa-miR-144-5p hsa-miR-19b-3p hsa-miR-26b-5p hsa-miR-301a-3p hsa-miR-301b-3p hsa-miR-3135b hsa-miR-3652 hsa-miR-3666 hsa-miR-375-3p hsa-miR-3925-5p hsa-miR-4295 hsa-miR-4430 hsa-miR-454-3p hsa-miR-4638-5p hsa-miR-4712-3p hsa-miR-488-5p hsa-miR-504-3p hsa-miR-589-5p hsa-miR-6812-3p hsa-miR-95-5p

microRNA set: MREG
